Organism: Mus musculus
Source: miEAA, miRTarBase mature

microRNAs (4):
mmu-miR-712-5p, mmu-miR-1903, mmu-miR-452-3p, mmu-miR-1894-5p

microRNA set: Tango6
